GO term: transcription-dependent tethering of RNA polymerase II gene DNA at nuclear periphery
Species: Drosophila melanogaster
Database: Gene Ontology annotations
Description: The chromosome organization process in which the DNA sequence containing a gene transcribed by RNA polymerase II is maintained in a specific location at the nuclear periphery. In S. cerevisiae, this process involves cis-acting DNA sequences such as the TATA box and upstream activating sequence (UAS) elements, trans-acting transcriptional activators, and also the 3'-UTR of the transcript.
Identifier: GO:0000972
Parent terms: is a chromosome organization
Child terms with annotated genes: post-transcriptional tethering of RNA polymerase II gene DNA at nuclear periphery (5)
Aspect: biological process
Evidence codes: IBA biological aspect of ancestor

Genes annotated directly: involved in, IBA (4):
Nup133, CG12782, Nup154, Rae1

Further genes annotated to more specific terms (5):
- CG43711 (uncharacterized protein)
- Nup107 (Nucleoporin 107kD)
- Nup160 (Nucleoporin 160kD)
- Nup98-96 (Nucleoporin 98-96kD)
- PCID2 (PCI domain-containing protein 2)
